microRNA set: ADGRL3
Species: Homo sapiens
Database: miEAA, miRTarBase mature

microRNAs (1):
hsa-miR-20a-5p
